congenital muscular dystrophy-dystroglycanopathy type A2
Mus musculus, Alliance of Genome Resources disease annotations

A congenital muscular dystrophy-dystroglycanopathy type A that has material basis in homozygous or compound heterozygous mutation in POMT2 on 14q24.3.

Identifier: DOID:0111240
Synonyms: congenital muscular dystrophy-dystroglycanopathy with brain and eye anomalies, type A2; MDDGA2; muscular dystrophy-dystroglycanopathy (congenital with brain and eye anomalies), type A, 2; Walker-Warburg syndrome or muscle-eye-brain disease, POMT2-related
Parent terms: is a congenital muscular dystrophy-dystroglycanopathy type A
Evidence codes: IEA electronic annotation

Associated genes (1):
- Pomt2 (protein-O-mannosyltransferase 2): implicated via orthology, IEA based on POMT2 (Hsa)
